Organism: Canis lupus familiaris
Source: Gene Ontology annotations
Aspect: molecular function
Evidence codes: IBA biological aspect of ancestor; IEA electronic annotation

Genes annotated directly (1):
- AARS2 (alanyl-tRNA synthetase 2, mitochondrial): enables, IBA; IEA

Genes annotated directly: enables, IEA (13):
A0A8I3NHI9, AARS1, DTD1, DTD2, IARS1, IARS2, LARS1, LARS2, LOC119865107, LOC480510, TARS2, VARS1, VARS2

GO term: aminoacyl-tRNA deacylase activity
The hydrolysis of an incorrectly aminoacylated tRNA.
Identifier: GO:0002161
Synonyms: aminoacyl-tRNA editing activity
Parent terms: is a carboxylic ester hydrolase activity; is a catalytic activity, acting on a tRNA; is a deacylase activity
Child terms with annotated genes: Ser-tRNA(Ala) deacylase activity (1); D-aminoacyl-tRNA deacylase activity (3); Ala-tRNA(Thr) deacylase activity (2)
